# WASH complex

Organism: Caenorhabditis elegans
Source: Gene Ontology annotations
Aspect: cellular component
Evidence codes: IBA biological aspect of ancestor; IEA electronic annotation; NAS non-traceable author statement

A protein complex that localizes at the surface of endosomes, where it recruits and activates the Arp2/3 complex to induce actin polymerization. In human, the WASH complex is composed of F-actin-capping protein subunits alpha and beta, WASH1, FAM21, KIAA1033, KIAA0196 and CCDC53.

Genes annotated directly (6):
- ddl-2 (WASH complex subunit homolog 1): part of, NAS PMID:22265419; IEA; IBA
- ddl-1 (WASH complex subunit homolog 3): part of, NAS PMID:22265419; IEA; IBA
- wshc-5 (WASH complex subunit strumpellin): part of, IEA; IBA
- hsb-1 (Heat shock factor-binding protein 1): part of, NAS PMID:22265419
- wshc-4 (HEPN_LA2681 domain-containing protein): part of, IEA; IBA
- hsf-1 (Heat shock transcription factor hsf-1): part of, NAS PMID:22265419

Identifier: GO:0071203
Parent terms: is a protein-containing complex; part of cytoplasm
